Organism: Danio rerio
Source: ZFIN single-gene phenotypes, by affected structure or process
Aspect: zebrafish anatomy

Genes whose perturbation gives this phenotype (18):
- acvr2aa (activin A receptor type 2Aa): (aplastic) WT + MO1-acvr2aa ZDB-PUB-050701-3
- cdc16 (cell division cycle 16 homolog (S. cerevisiae)): (decreased length) cdc16<s517/s517> (TL) ZDB-PUB-061227-18
- chd7 (chromodomain helicase DNA binding protein 7): (decreased length) chd7<sr5/sr5> ZDB-PUB-221227-3; (shape) chd7<sr5/sr5> ZDB-PUB-221227-3
- dmrt2b (doublesex and mab-3 related transcription factor 2b): (morphology) dmrt2b<ioz21/ioz21> (TU) ZDB-PUB-181021-1; (decreased size) dmrt2b<ioz21/ioz21> (TU) ZDB-PUB-181021-1; (decreased size) TU + MO3-dmrt2b ZDB-PUB-181021-1; 1 more
- edn1 (endothelin 1): (absent) WT + MO1-edn1 + MO4-tp53 ZDB-PUB-170122-1
- ext2 (exostosin glycosyltransferase 2): (decreased size) ext2<to273b/to273b> ZDB-PUB-080728-16
- kat2a (lysine acetyltransferase 2A): (decreased amount) kat2a<co1007/co1007> (AB) ZDB-PUB-181115-3
- kat2b (lysine acetyltransferase 2B): (decreased amount) kat2b<co1008/co1008> (AB) ZDB-PUB-181115-3
- lrp5 (low density lipoprotein receptor-related protein 5): (aplastic) y1Tg + MO3-lrp5 + MO4-lrp5 ZDB-PUB-150630-2; (aplastic) WT + MO3-lrp5 + MO4-lrp5 ZDB-PUB-150630-2; (aplastic) WT + MO3-lrp5 + MO4-lrp5 + MO4-tp53 ZDB-PUB-150630-2; 1 more
- mars1 (methionyl-tRNA synthetase 1): (aplastic) mars1<hi4134Tg/hi4134Tg> ZDB-PUB-131121-26
- med14 (mediator complex subunit 14): (absent) med14<s231/s231> ZDB-PUB-151111-3
- nup62l (nucleoporin 62 like): (chondrocyte disorganized) nup62l<zf3224/zf3224> (AB) ZDB-PUB-190908-1
- pax1a (paired box 1a): (absent) WT + MO1-pax1a ZDB-PUB-200221-5
- pax1b (paired box 1b): (absent) WT + MO3-pax1b ZDB-PUB-200221-5
- prdm1a (PR domain containing 1a, with ZNF domain): (absent) prdm1a<m805/m805> ZDB-PUB-121120-12; (absent) WT + MO2-prdm1a ZDB-PUB-121120-12
- ser: (absent) ser<tk18/tk18> ZDB-PUB-970210-29
- slc10a7 (solute carrier family 10 member 7): (absent) WT + MO1-slc10a7 ZDB-PUB-180609-12
- smarcal1 (SWI/SNF related, matrix associated, actin dependent regulator of chromatin, subfamily a-like 1): (aplastic) AB + MO1-smarcal1 ZDB-PUB-100105-21

Phenotype: ceratobranchial 4 cartilage
Ceratobranchial cartilage that is bilaterally paired and articulates laterally with epibranchial 4 cartilage or bone.
Identifier: ZFA:0001519
Parent terms: is a ceratobranchial cartilage; part of pharyngeal arch 6 skeleton
